Organism: Homo sapiens
Source: Harmonizome dataset Pathway Commons Protein-Protein Interactions
Set type: interacting protein
Association: protein-protein associations from low-throughput or high-throughput protein-protein interaction data
Measurement: association by data aggregation

Genes (29):
- ACTA1 (actin alpha 1, skeletal muscle)
- ACTR1A (actin related protein 1A)
- ACTR1B (actin related protein 1B)
- CAPZA1 (capping actin protein of muscle Z-line subunit alpha 1)
- CAPZA2 (capping actin protein of muscle Z-line subunit alpha 2)
- CARMIL1 (capping protein regulator and myosin 1 linker 1)
- CD2AP (CD2 associated protein)
- CDK1 (cyclin dependent kinase 1)
- CNOT1 (CCR4-NOT transcription complex subunit 1)
- CNOT12 (CCR4-NOT transcription complex subunit 12)
- DCTN1 (dynactin subunit 1)
- DCTN2 (dynactin subunit 2)
- DCTN3 (dynactin subunit 3)
- DCTN4 (dynactin subunit 4)
- DCTN5 (dynactin subunit 5)
- DCTN6 (dynactin subunit 6)
- KIF23 (kinesin family member 23)
- KLHL2 (kelch like family member 2)
- LMNB1 (lamin B1)
- PLEKHO2 (pleckstrin homology domain containing O2)
- RABEP1 (rabaptin, RAB GTPase binding effector protein 1)
- SH3KBP1 (SH3 domain containing kinase binding protein 1)
- SHCBP1 (SHC binding and spindle associated 1)
- SNAP29 (synaptosome associated protein 29)
- UBC (ubiquitin C)
- WASHC2A (WASH complex subunit 2A)
- WASHC2C (WASH complex subunit 2C)
- WASHC4 (WASH complex subunit 4)
- WASHC5 (WASH complex subunit 5)

Set: ACTR10
actin-related protein 10 homolog (S. cerevisiae).  (NCBI Entrez Gene Database, 55860)
Link: http://www.ncbi.nlm.nih.gov/gene/55860
